GO term: plasmacytoid dendritic cell differentiation
Species: Gallus gallus
Database: Gene Ontology annotations
Description: The process in which a relatively unspecialized hemopoietic precursor cell acquires the specialized features of a plasmacytoid dendritic cell.
Identifier: GO:0002273
Parent terms: is a plasmacytoid dendritic cell activation; is a dendritic cell differentiation
Aspect: biological process
Evidence codes: IEA electronic annotation; ISS sequence or structural similarity

Genes annotated directly (1):
- IRF8 (interferon regulatory factor 8): involved in, ISS; IEA
